Gene list: PLML(WBbt:0004104)
Species: Caenorhabditis elegans
Database: WormEnrichr library Anatomic Associations WormBase 2018
Set type: genes associated with an anatomical structure

Genes (103):
- acc-1 (Acetylcholine-gated chloride channel subunit acc-1;Ligand-gated ion channel 50)
- acp-2 (ACid Phosphatase family)
- acr-23 (Acetylcholine receptor monepantel-1;Betaine receptor acr-23)
- aha-1 (Aryl hydrocarbon receptor nuclear translocator homolog)
- alr-1 (Homeobox ARX homolog alr-1)
- ari-1.1 (E3 ubiquitin-protein ligase ari-1.1)
- C03A3.3 (Metallo-beta-lactamase domain-containing protein)
- cam-1 (Tyrosine-protein kinase receptor cam-1)
- cct-2 (T-complex protein 1 subunit beta)
- cct-4 (T-complex protein 1 subunit delta)
- ceh-13 (Homeobox protein ceh-13)
- ceh-14 (LIM/homeobox protein ceh-14)
- chdp-1 (Calponin homology domain-containing protein)
- chhy-1 (Chondroitin hydrolase)
- clec-38 (C-type lectin domain-containing protein 38)
- coel-1 (Tubulin-specific chaperone cofactor E-like protein)
- daf-1 (Cell surface receptor daf-1)
- deg-3 (Acetylcholine receptor subunit alpha-type deg-3)
- degt-1 (Acid-sensing ion channel 1)
- dgn-1 (Dystroglycan 1)
- dlk-1 (Mitogen-activated protein kinase kinase kinase dlk-1)
- dop-1 (Dopamine receptor 1)
- dsh-1 (DiSHevelled related)
- dyn-1 (Dynamin)
- eat-4 (Major facilitator superfamily (MFS) profile domain-containing protein;putative vesicular glutamate transporter eat-4)
- egl-2 (Potassium voltage-gated channel protein eag)
- egl-5 (Homeobox protein egl-5)
- elp-1 (Echinoderm microtubule-associated protein-like elp-1;HELP domain-containing protein)
- elpc-1 (Elongator complex protein 1)
- exc-9 (Cysteine-rich protein 1)
- flp-20 (FMRF-Like Peptide)
- gab-1 (Gamma-aminobutyric acid receptor subunit beta)
- gpa-16 (Guanine nucleotide-binding protein alpha-16 subunit)
- hlh-14 (Helix-loop-helix protein 14)
- inx-13 (Innexin)
- inx-3 (Innexin-3)
- inx-7 (Innexin;Innexin-7)
- kqt-1 (Potassium voltage-gated channel subfamily KQT member 5)
- kqt-3 (Potassium voltage-gated channel subfamily KQT member 1)
- kvs-4 (BTB domain-containing protein;putative voltage-gated potassium channel subunit kvs-4)
- lgc-12 (Ligand-Gated ion Channel)
- lgc-37 (Ligand-Gated ion Channel)
- lin-14 (Protein lin-14)
- lin-4 (ncRNA)
- mab-21 (Protein male abnormal 21)
- max-2 (Serine/threonine-protein kinase max-2;non-specific serine/threonine protein kinase)
- mec-10 (Degenerin mec-10)
- mec-17 (Alpha-tubulin N-acetyltransferase 1;N-acetyltransferase domain-containing protein)
- mec-18 (AMP-binding domain-containing protein)
- mec-19 (uncharacterized protein)
- mec-2 (Band 7 domain-containing protein;Mechanosensory protein 2)
- mec-3 (Mechanosensory protein 3)
- mec-4 (Degenerin mec-4)
- mec-6 (Mechanosensory abnormality protein 6)
- mec-7 (Tubulin beta-1 chain)
- mig-10 (Abnormal cell migration protein 10)
- mig-2 (Ras-related C3 botulinum toxin substrate 1;Signal recognition particle protein)
- mir-241 (ncRNA)
- mps-1 (MiRP K channel accessory Subunit)
- mtd-1 (Protein mtd-1)
- nck-1 (NCK (Non-Catalytic region of tyrosine Kinase) adaptor protein family)
- ncs-7 (EF-hand domain-containing protein)
- nid-1 (Nidogen)
- nipi-3 (Protein nipi-3)
- nlp-69 (Neuropeptide-Like Protein)
- nlp-7 (Neuropeptide-like protein 7)
- nob-1 (Homeobox protein nob-1)
- nssp-76 (Activin_recp domain-containing protein)
- pat-2 (Integrin alpha pat-2)
- pat-4 (Integrin-linked protein kinase homolog pat-4)
- pat-6 (Paralyzed arrest at two-fold protein 6)
- pdfr-1 (Calcitonin receptor-like protein 1)
- php-3 (Homeobox protein php-3)
- pkc-1 (Protein kinase C;Protein kinase C-like 1B)
- poml-1 (PON (paraoxonase) and MEC-6 Like)
- prde-1 (piRNA biogenesis factor prde-1)
- ptl-1 (Microtubule-associated protein)
- ptrn-1 (Patronin (microtubule-binding protein) homolog)
- rfip-1 (FIP-RBD domain-containing protein)
- rhgf-1 (Guanine nucleotide exchange factor)
- rhgf-2 (DH domain-containing protein)
- rig-6 (Contactin rig-6)
- riok-1 (Serine/threonine-protein kinase RIO1)
- rpm-1 (E3 ubiquitin-protein ligase rpm-1)
- sam-10 (Single-stranded DNA-binding protein homolog sam-10)
- sax-7 (Fibronectin type-III domain-containing protein;Neuroglian)
- shw-3 (BTB domain-containing protein)
- spas-1 (Spastin homolog)
- str-33 (G-protein coupled receptor str-33)
- svh-5 (ETS domain-containing protein;Ets-domain protein)
- tba-1 (Tubulin alpha chain)
- tiam-1 (DH domain-containing protein)
- txdc-9 (Thioredoxin domain-containing protein 9)
- tyra-2 (Tyramine receptor tyra-2)
- unc-104 (Kinesin-like protein unc-104)
- unc-32 (V-type proton ATPase 116 kDa subunit a 1)
- unc-36 (Voltage-dependent calcium channel unc-36)
- unc-69 (Short coiled-coil protein;Short coiled-coil protein homolog)
- unc-73 (CRAL-TRIO domain-containing protein;DH domain-containing protein;Rho guanine nucleotide exchange factor 26;Triple functional domain protein)
- unc-86 (Transcription factor unc-86)
- unc-9 (Innexin;Innexin unc-9)
- vab-1 (Ephrin receptor 1)
- zyg-8 (Serine/threonine-protein kinase zyg-8)
